microRNA set: Nfrkb
Species: Mus musculus
Database: miEAA, NPInter mature

microRNAs (9):
mmu-miR-135a-5p, mmu-miR-3064-5p, mmu-miR-3085-3p, mmu-miR-135b-5p, mmu-miR-142a-3p, mmu-miR-193a-3p, mmu-miR-149-5p, mmu-miR-6386, mmu-miR-193b-3p
